Transcription factor: FOXQ1 (forkhead box Q1)
Species: Homo sapiens
Database: ChEA3 tissue library, colon
Content: genes co-expressed with the factor in samples of this tissue

Co-expressed genes (300):
SLC1A5, PERP, TOP2A, SP5, BMP4, FGF20, NKD1, GTF2IRD1, BMP7, PAQR4, UBA2, AXIN2, GMCL1P2, PKP4, EDAR, KRT80, ZNRF3, VWA2, RPL7A, E2F1, FAM169A, SNTB1, AC004967.7, MSX2, CEP72,
CCT5, RPS7, IPO7, PFN2, CSE1L, AURKA, KIF4A, CBX3, SET, KRT81, EIF1AX, PPIA, DBF4, CENPA, PCMTD2, RPL37A, NOTUM, BMAL2, PRB3, CUL1, CKAP2, KIF11, PPA1, ECT2, ETV4,
TRIP13, AHCY, LRRC37A16P, OSBPL3, ENC1, MRGBP, GID8, VMA21, IRAK1, SAPCD2, C1GALT1C1L, ANLN, MSH2, CKAP5, USP1, ZC3H11B, NUP205, YAP1, RPE, LRRC61, NKD2, ZNF146, SINHCAF, BAZ1B, UTP14A,
CDK1, SLCO4A1, SMC4, STT3B, GTF2I, FGF3, CCT6A, TNPO3, SMCO2, TSN, ZBED10P, PSMC2, GSX1, SLC3A2, PLXNA1, CDC25C, IGFL1P1, SPTBN2, DDX27, RPL36A, MRM2, BRD7, TNS4, GRHL3, GLS2,
HMMR, DEK, DAMA-236L13.19, YTHDF1, SSB, RPS17, XPO1, RASL10B, RPS24, XRCC5, MCM7, CYCSP6, RASL11B, CLPTM1L, PIMREG, GPT2, INHBB, BAMBI, PHKA1, TOMM34, RPS27A, NFE2L3, CTDSPL, PSMA7, CCT4,
EEF1B2, RP11-423H2.1, TNFRSF19, CPSF4L, DLGAP5, FOXRED2, PIGW, HOXB8, ADRA2C, TFAM, RPL12, DENR, KIAA1549, PMPCB, FAHD2B, DCLRE1A, OXR1, CBFB, AGBL5, AIF1L, LRP8, HJURP, CDCA7L, SLC7A6, CHEK1,
HDGF, MAGEF1, CUL4A, BTF3L4P2, NCAPG2, GMPS, SKP2, RPS3, RPL19, CEBPZ, AGRN, BUB1, CCNB2, TTK, ASPSCR1, CENPH, RPS2, WDR5, GAPDH, SPAG5, BOD1, ANKIB1, RINT1, MGAT5, PUS7,
PRDM12, RPS25, NAB1, H3C15, H3C14, COPRS, GABRA3, TRIM29, NUSAP1, ALK, CNP, RPS19, SND1, ERH, UBE3C, TARS1, SIGMAR1, LSM14B, DDX21, RPL31, PPP2R5C, CCZ1, TXNRD3, H2AC18, HSF2BP,
LRP11, SGPL1, EIF4H, SENP3, YWHAQ, DDX50, HPDL, SMIM45, RPL37, RACGAP1, FGF19, NPM1, STRA6, EEF1G, DNA2, RPL35A, GAD1, PTPRU, TPD52L1, BCL2L1, NUF2, MEPCE, NEBL, TXLNG, HSPA8,
VSNL1, SEPHS1, CBX8, RFC2, CPLX2, PTMA, RCC1L, ZNF367, SRPK2, WNT11, NEMP1, RBBP7, EEF1A1, S100A2, NDP, RNF43, ASNSD1, VKORC1L1, LMBR1, NCAPD3, MCM2, EFTUD2, XRN2, RPL4, HMGB3,
RPL39, B3GALT6, RPS4X, HEXIM2, LYRM1, EIF2A, CCDC187, CCT7, PPL, EIF2S2, COPS3, GATC, RHOD, RPS6, SLBP, KLK6, AJUBA, CENPI, PAIP1, DNAJC9, C6orf15, SMKR1, H2AC25, EEF1E1P1, POGK,
RBM27, PPM1G, LY6G6D, RPL18, TEAD4, TOPBP1, RAN, CENPO, AP1S1, RPS18, HMGB1, RPL27, RP11-895M11.2, DHFR, SUMO1, DOK7, TCFL5, MCM6, MATCAP2, SUZ12, ETV5, TRIM16, DBIL5P, IL20RA, NONO
